muscle arm development variant
Caenorhabditis elegans, WormBase phenotype annotations

Variations in the progression of the process extension from the muscle belly by which the muscle cells reach to the nerve cords to obtain innervation over time from initial formation to mature structure compared to control (Wormatlas).

Identifier: WBPhenotype:0000540
Parent terms: is a body wall cell development variant
Child terms with annotated genes: muscle arm development defective (19); muscle arm axon connection variant (2)

Genes whose perturbation gives this phenotype (8):
- clh-5 (Chloride channel protein): (allele) WB:WBVar00249464
- cwn-2 (Protein Wnt-2): (allele) WBPaper00035405
- daf-28 (uncharacterized protein): (allele) WB:WBVar00251210
- gex-2 (Cytoplasmic FMR1-interacting protein homolog): (RNAi) WBPaper00032907
- gex-3 (Membrane-associated protein gex-3): (RNAi) WBPaper00032907
- madd-2 (E3 ubiquitin-protein ligase TRIM9): (allele) WBPaper00036485
- unc-5 (Netrin receptor unc-5): (allele) WB:WBVar00142936
- wve-1 (WH2 domain-containing protein;Wiskott-Aldrich syndrome protein family member): (RNAi) WBPaper00032907

Further genes annotated to more specific terms (17):
epi-1, lam-1, lam-2, madd-4, pat-2, sem-5, unc-33, unc-40, unc-51, unc-54, unc-6, unc-60, unc-73, unc-93, unc-95, unc-97, unc-98
